negative regulation of endodermal cell differentiation (GO:1903225)
Homo sapiens, miEAA, GO Annotations indirect mature

microRNAs (36):
hsa-miR-145-5p, hsa-miR-6825-5p, hsa-miR-5703, hsa-miR-3934-5p, hsa-miR-6778-5p, hsa-miR-149-3p, hsa-miR-744-5p, hsa-miR-7106-5p, hsa-miR-764, hsa-miR-143-3p, hsa-miR-30b-3p, hsa-miR-6878-5p, hsa-miR-4434, hsa-miR-1273h-5p, hsa-miR-29c-3p, hsa-miR-125a-3p, hsa-miR-222-3p, hsa-miR-6780a-5p, hsa-miR-6779-5p, hsa-miR-26b-5p, hsa-miR-3689b-3p, hsa-miR-29b-3p, hsa-miR-767-5p, hsa-miR-6799-5p, hsa-miR-4516,
hsa-miR-3689a-3p, hsa-miR-6785-5p, hsa-miR-543, hsa-miR-21-5p, hsa-miR-4728-5p, hsa-miR-3689c, hsa-miR-1233-5p, hsa-miR-6760-5p, hsa-miR-29a-3p, hsa-miR-6883-5p, hsa-miR-29b-1-5p
